Pathway: BIOCARTA_BCELLSURVIVAL_PATHWAY
Species: Rattus norvegicus
Database: MSigDB C2, Enrichment Map gene sets
Note: members projected from human orthologs

Genes (13):
- Pik3r1 (phosphoinositide-3-kinase regulatory subunit 1)
- Cct4 (chaperonin containing TCP1 subunit 4)
- Akt1 (AKT serine/threonine kinase 1)
- Pik3cg (phosphatidylinositol-4,5-bisphosphate 3-kinase, catalytic subunit gamma)
- Jund (JunD proto-oncogene, AP-1 transcription factor subunit)
- Itgb1 (integrin subunit beta 1)
- Fos (Fos proto-oncogene, AP-1 transcription factor subunit)
- Casp3 (caspase 3)
- Casp7 (caspase 7)
- Zbtb7a (zinc finger and BTB domain containing 7A)
- Dpf2 (double PHD fingers 2)
- Xiap (X-linked inhibitor of apoptosis)
- Mtor (mechanistic target of rapamycin kinase)
